Single cell expression cluster 42: Early spermatids - Spermiogenesis: Acrosomal phase
Homo sapiens, Human Protein Atlas

Genes (250):
AASDHPPT, ACOT13, ACRV1, ACTL10, ACTRT3, AFG1L, AKNAD1, ANKRD61, ARL13A, ARMH2, ASB17, ATP6V1E2, BBS5, BMP15, C18orf54, C19orf18, C1orf185, C1orf202, C20orf173, C21orf91, C22orf31, C2orf66, C2orf92, C4orf17, C8orf90,
C9orf153, CA9, CALCOCO2, CARNMT1, CATSPER3, CATSPERH, CCDC116, CCDC121, CCDC154, CCDC182, CCDC185, CCDC27, CCDC82, CCDC89, CCER1, CCIN, CCN6, CCT2, CCT8L2, CDC45, CDKN3, CEP41, CFAP91, CHCT1, CIB4,
CIMAP1C, CIMIP4, CIMIP7, CLDN12, CLDND2, CLP1, CPXCR1, CRYGB, CUL2, CXorf66, CYTH2, DCST2, DDX53, DEPDC7, DMAC2L, DYRK4, EFCAB3, EFCAB9, ELOA2, EMC8, ENSG00000260643, EQTN, ERCC4, ERICH2, ETDA,
ETDB, FAHD2B, FAM209A, FAM209B, FAM221B, FAM53B, FAM8A1, FAM90A27P, FANCF, FBXO24, FBXO3, FNDC11, FREY1, FTMT, G2E3, GK3, GOLGA6L6, GON7, GOT1L1, GTPBP10, HAUS6, HINT3, HOMEZ, HSFX3, HSFX4,
HSFY1, IL13RA2, ITPRIPL1, KATNA1, KIAA1143, KIAA1586, KLF17, KLHL11, KLHL12, KRTAP20-4, LMNB2, LRRC52, LRRC72, LRRC73, LYZL1, LYZL2, LYZL4, LYZL6, MAEL, MAGEB5, MED26, METTL3, METTL6, MEX3C, MMAA,
MMEL1, MMP20, MOCS3, MRPL39, MS4A6E, MTAP, NDRG3, NDUFA7, NDUFB6, OR10A7, OR10J1, OR2H1, OR4E1, OR5A1, OR5H14, OR8B3, OR8G5, PCCB, PCDHA10, PDCL2, PEX11G, PEX12, PEX5, PHOSPHO2, PLPP6,
POLR1B, POPDC3, PPP6R1, PRR22, PRSS54, PRSS55, PRY2, PTTG1IP2, REC8, RIOX1, RNF14, RNF148, RPL17-C18orf32, RPP38, SAR1B, SAXO1, SCOC, SETD9, SETSIP, SIRT1, SLC35A5, SLC35G6, SLC7A3, SMIM23, SMIM9,
SMN1, SNAP29, SOFU1, SPACA1, SPACA3, SPACA4, SPAM1, SPANXN3, SPANXN5, SPATA25, SPATA31A3, SPATA31D3, SPATA31D4, SPATA31E1, SPATA31F1, SPATA46, SPEM3, SPMAP1, SPMIP1, SPMIP10, SPMIP2, SSMEM1, SSTR4, SUDS3, SUN3,
SUN5, SUV39H2, SWI5, TDRD6, TEKTIP1, TEKTL1, TEX13D, TEX29, TEX36, TFB1M, TFDP2, TGIF2LX, THAP6, TLR3, TMEM209, TMEM247, TMEM270, TMEM81, TMEM89, TOMM20L, TP53TG3D, TP53TG5, TRBV7-1, TRIM17, TRIML1,
TRMT5, TSSK4, TUBE1, TXNDC2, TZMP1, UBXN4, URI1, USP16, USP44, WDR46, XYLT2, ZC3H14, ZNF479, ZNF560, ZNF563, ZNF570, ZNF587B, ZNF614, ZNF660, ZNF670, ZNF683, ZNF705A, ZNF705B, ZSCAN29, ZSWIM2
